MTERF4 (mitochondrial transcription termination factor 4)
Homo sapiens, ChEA3 tissue library, brain

Content: genes co-expressed with the factor in samples of this tissue

Co-expressed genes (300):
TBC1D21, OR5AK1P, OR4D10, MROH5, OXCT1, ADAM20P3, NAPSA, RP11-509M23.1, SEPTIN6, RFPL4AL1, SLC25A12, DBX1, TCTN3, CNTNAP3P2, USP32P1, YBX1P9, RPS4Y2, LRP5L, HMGN2P31, LDHA, RP11-326E7.1, RPEP1, PROK2, RP11-290L7.3, FAM180A,
CFAP276, KRT28, GGTLC4P, GGTLC1, RP11-274J7.3, FBXW4, XRCC5, RP11-214K3.5, RAB33B, EAF2, ACTBP14, HSFX2, PPIAP33, DUX4L18, MTMR9LP, PKMP2, BRCA1, MYO5BP1, GPAM, MAPRE1P1, RP11-107P7.6, RPL18AP15, UBE2L4, TOMM20P1, RNF139,
RP11-574M7.1, TMPRSS11GP, UQCC1, SUB1P1, OR1J1, ST7L, DTNBP1, RP11-586E1.1, TERB1, LEO1, FAM197Y2, LRRC77P, CTD-2063L20.1, RP11-435F17.1, FAM86JP, SLC38A1, HNRNPA1P7, OR13C1P, RPL36AP41, RPS3P2, GGTLC3, DNAJC27, RP11-393I2.2, MTND3P8, LCMT1,
PHYHIPL, SETD4, AC091654.7, PIWIL1, CCDC158, GGT2P, ATP8A2P3, ZNF891, ABITRAM, IL5RA, TANK, AFTPH, AF131215.1, MELK, MMP21, C19orf18, SKP1P1, RP11-391L3.5, DCAF13P1, RP13-1056D16.2, HMGN1P24, OR2A1, SHH, RP11-409C19.2, ATP5PDP4,
DRC3, BCL2, CTD-2313J17.3, TTC34, SCNN1D, BCAR3, PRYP2, TCERG1L, RMND1, RGS2, FPGT, PSMD2, SNAPIN, AC131263.1, YBX1P2, AC118758.1, ADCK5, TCL1A, KMT2A, RP11-312J18.7, TRIM27, RP11-454H13.1, SLC7A9, CLNS1A, PPIAP19,
ARL6IP6, AC093166.4, TMPRSS11CP, RBM25, LLNLR-285B5.1, NT5DC1, GIPR, MROH7-TTC4, RP11-552F3.12, CTSV, NANOGP5, RPL7P44, RP13-585F24.1, UQCRC2, RPL37P2, MIF4GD, ZBP1, GALR1, GDF5-AS1, NUP43, FUT1, OR6R2P, GOLGA2P9, OR4F17, MLXIPL,
RPL23AP2, CEP85, CYCSP12, RP11-777J24.1, GOLGA8A, ULK4P1, GSDMD, METTL21EP, RP11-286N22.8, RP11-439L8.2, APOOP5, LINC00265-2P, BICDL1, NPAP1, SLF1, BARHL2, PRPF3, MTATP6P2, RP11-506H20.2, CHIT1, NUP160, RBM6, RPS3AP26, SGCA, GP5,
RP1-27O5.3, TFEB, ESR2, TMC7, RP11-12A20.7, GSDMA, PNISR, RP11-231P20.2, RP11-114H23.3, RP11-804H8.5, KATNA1, BRPF1, SKA1, DISC1, PSMC2, ZNF90P1, CAPN8, DENND3, TSLIG3C, KCNE3, KRTAP5-1, ZNF98, RDH16, RPS4XP11, RPL35P2,
AC109815.2, JAK1, FAM153A, DCAF13P3, RRP8, SLC36A3, NLRP12, RP11-1018J11.1, KCNB1, PPP1R10, BEND4, UGT1A1, PTPN7, AC026369.1, PZP2P, HMGN2P17, FOXJ3, YJEFN3, CD3G, RPS26P6, RP11-536C10.3, DNAH2, USP32P2, CNTNAP3B, TMEM191C,
RP11-505K9.4, ZC3H12D, TARBP1, LRP8, HNRNPA1P12, ATPAF2, MYL6P1, BMS1P17, AC007875.2, CRIPTO3, ZC3H11B, BRDT, FUT6, EIF4A3, KNSTRN, RP11-402J6.3, AMZ2P1, PER3, TRMT2B, GABPB2, STRC, AC092798.2, ZNF689, AMOT, IL15,
SNX18P4, RP11-261B23.2, GPS2P2, RP11-652G5.2, RPS26P15, GTF3C2, AF131216.1, KCNT1, ZDHHC11B, RBM17P3, CTD-2192J16.15, RSPH14, EML1, AGMAT, H3P16, CTD-2245F17.3, CFTR, BMS1, SLC2A7, COX6A1P2, AC009299.4, C6orf132, ZBTB17, DNAH1, UQCRBP1,
RP11-204C16.4, NUP42, RP1-130L23.1, MUC6, ANKRD30BL, HLA-V, CHD5, NPIPA1, RP11-597G23.1, CNTNAP3P5, LY6K, COX6CP1, ACKR2, COL24A1, AC083899.1, PITX2, FANCG, GBP3, RPL21P108, HSPA8P11, ILKAP, NPIPB5, KDM5B, RP11-848P1.9, HSD17B4
